regulation of gluconeogenesis
Danio rerio, Gene Ontology annotations

Any process that modulates the frequency, rate or extent of gluconeogenesis, the formation of glucose from noncarbohydrate precursors, such as pyruvate, amino acids and glycerol.

Identifier: GO:0006111
Parent terms: is a regulation of glucose metabolic process; is a regulation of carbohydrate biosynthetic process
Regulates: regulates gluconeogenesis
Child terms with annotated genes: positive regulation of gluconeogenesis (7)
Aspect: biological process
Evidence codes: IMP mutant phenotype

Genes annotated directly (2):
- akr1a1b (aldo-keto reductase family 1, member A1b (aldehyde reductase)): involved in, IMP PMID:33251496
- slc38a9 (solute carrier family 38 member 9): acts upstream of or within, IMP PMID:35457018

Further genes annotated to more specific terms (7):
- ctdspl2a (CTD (carboxy-terminal domain, RNA polymerase II, polypeptide A) small phosphatase like 2a)
- ctdspl2b (CTD small phosphatase like 2b)
- gcga (glucagon a)
- gcgb (glucagon b)
- prkag2a (protein kinase, AMP-activated, gamma 2 non-catalytic subunit a)
- prkag2b (protein kinase, AMP-activated, gamma 2 non-catalytic subunit b)
- prkag3b (protein kinase, AMP-activated, gamma 3b non-catalytic subunit)
